Disease: scapuloperoneal myopathy
Species: Rattus norvegicus
Database: Rat Genome Database disease ontology annotations
Description: A muscular dystrophy which begins at the lower legs and affects the shoulder region earlier and more severely than distal arm.
Identifier: DOID:0060253
Parent terms: is a Emery-Dreifuss muscular dystrophy
Child terms with annotated genes: autosomal dominant hyaline body myopathy (2); X-Linked Scapuloperoneal Muscular Dystrophy (1)
Evidence codes: ISO sequence orthology; ISS sequence or structural similarity

Genes annotated directly (4):
- Myh7 (myosin heavy chain 7): ISO from ClinVar PMID:10563488
- Fhl1 (four and a half LIM domains 1): ISS from MouseDO
- Mir208b (microRNA 208b): ISO from ClinVar PMID:25741868
- Myh6 (myosin heavy chain 6): ISO from ClinVar PMID:25741868
